GO term: cellular response to xenobiotic stimulus
Species: Danio rerio
Database: Gene Ontology annotations
Description: Any process that results in a change in state or activity of a cell (in terms of movement, secretion, enzyme production, gene expression, etc.) as a result of a stimulus from a xenobiotic, a compound foreign to the organism exposed to it. It may be synthesized by another organism (like ampicilin) or it can be a synthetic chemical.
Identifier: GO:0071466
Parent terms: is a response to xenobiotic stimulus; is a cellular response to chemical stimulus
Child terms with annotated genes: xenobiotic metabolic process (21)
Aspect: biological process
Evidence codes: IBA biological aspect of ancestor; IDA direct assay; IEA electronic annotation; IGI genetic interaction; IMP mutant phenotype

Genes annotated directly (20):
- atp6v0a1b (ATPase H+ transporting V0 subunit a1b): acts upstream of or within, IDA PMID:18618001
- nqo1 (NAD(P)H dehydrogenase, quinone 1): acts upstream of or within, IDA PMID:18618001
- ca2 (carbonic anhydrase 2): acts upstream of or within, IDA PMID:18618001
- keap1a (kelch like ECH associated protein 1a): acts upstream of or within, IGI with nfe2l2a PMID:19001094 | involved in, IEA
- glipr2 (GLI pathogenesis related 2): involved in, IBA
- sort1b (sortilin 1b): acts upstream of or within, IDA PMID:18618001
- tiparp (TCDD-inducible poly(ADP-ribose) polymerase): acts upstream of or within, IDA PMID:18618001
- grhl3 (grainyhead like transcription factor 3): acts upstream of or within, IDA PMID:18618001
- hmox1a (heme oxygenase 1a): acts upstream of or within, IDA PMID:14691204
- keap1b (kelch like ECH associated protein 1b): acts upstream of or within, IGI with nfe2l2a PMID:19001094 | involved in, IEA
- apobb.1 (apolipoprotein Bb, tandem duplicate 1): acts upstream of or within, IDA PMID:18618001
- tcnbb (transcobalamin beta b): acts upstream of or within, IDA PMID:18618001
- hipk3a (homeodomain interacting protein kinase 3a): acts upstream of or within, IDA PMID:18618001
- eef2b (eukaryotic translation elongation factor 2b): acts upstream of or within, IDA PMID:18618001
- ptgs1 (prostaglandin-endoperoxide synthase 1): acts upstream of or within, IDA PMID:17112475
- cpb1 (carboxypeptidase B1 (tissue)): acts upstream of or within, IDA PMID:18618001
- im:7150988 (im:7150988): acts upstream of or within, IDA PMID:18618001 | involved in, IBA
- nt5c2l1 (5'-nucleotidase, cytosolic II, like 1): acts upstream of or within, IDA PMID:18618001
- hapstr1b (HUWE1 associated protein modifying stress responses b): acts upstream of or within, IDA PMID:18618001
- smpd2a (sphingomyelin phosphodiesterase 2a): acts upstream of or within, IMP PMID:15741222

Further genes annotated to more specific terms (21):
- ahr1a (aryl hydrocarbon receptor 1a)
- cyp2aa12 (cytochrome P450, family 2, subfamily AA, polypeptide 12)
- cyp2aa6 (cytochrome P450, family 2, subfamily AA, polypeptide 6)
- cyp2aa8 (cytochrome P450, family 2, subfamily AA, polypeptide 8)
- cyp2j20 (cytochrome P450, family 2, subfamily J, polypeptide 20)
- cyp2k16 (cytochrome P450, family 2, subfamily K, polypeptide16)
- cyp2k18 (cytochrome P450, family 2, subfamily K, polypeptide 18)
- cyp2k20 (cytochrome P450, family 2, subfamily k, polypeptide 20)
- cyp2k21 (cytochrome P450, family 2, subfamily k, polypeptide 21)
- cyp2k6 (cytochrome P450, family 2, subfamily K, polypeptide 6)
- cyp2r1 (cytochrome P450 family 2 subfamily R member 1)
- cyp2u1 (cytochrome P450 family 2 subfamily U member 1)
- cyp2x7 (cytochrome P450, family 2, subfamily X, polypeptide 7)
- sult1st2 (sulfotransferase family 1, cytosolic sulfotransferase 2)
- sult1st3 (sulfotransferase family 1, cytosolic sulfotransferase 3)
- sult1st4 (sulfotransferase family 1, cytosolic sulfotransferase 4)
- sult1st7 (sulfotransferase family 1, cytosolic sulfotransferase 7)
- sult1st9 (sulfotransferase family 1, cytosolic sulfotransferase 9)
- sult3st1 (sulfotransferase family 3, cytosolic sulfotransferase 1)
- sult3st2 (sulfotransferase family 3, cytosolic sulfotransferase 2)
- sult3st5 (sulfotransferase family 3, cytosolic sulfotransferase 5)
